Organism: Homo sapiens
Source: GTRD 20.06 (part 2 of 5)
Method: at least one ChIP-seq meta-cluster of the factor in the promoter, -1000 to +100 bp from the transcription start site

Bound genes, continued:
C3orf49, MIR328, LRRC23, AL365181.1, COPS2, CDCP2, ARHGEF40, FBXO34-AS1, CCL5, SPATC1L, MUS81, SPANXB1, MDP1, ENSG00000261759, ACTG1, DCAF8, SLIRP-OT1, ATP8B5P, MIR6514, SKIC2, GINS1, AC078778.1, FAM90A1, ILF3, PPARG,
AC114760.2, MIR153-1, OGFR, PRPSAP1, CXXC5, PYCARD-AS1, ENSG00000236894, CAMSAP1, MIRLET7IHG, RNU6-541P, NUFIP2, MCM3, TOPBP1, PRPF8, TTLL11, URB2, NUDCD1, GMEB2, PIGV, CYP27B1, JPT1, ENSG00000271119, SIKE1, ABCF2, FRG1BP,
ERCC2, ENSG00000259950, NDST2, RPL27P10, TRIM32, SERTAD2, SNORD111, ALG1L10P, KNL1, MYO1A, SLC25A32, PAXIP1-DT, CRIP2, YRDC, HORMAD1, SERPINH1, SNORA44, EFNA4, TSPYL5, USPL1, AC092140.2, TMEM214, ZNF528, ASH1L, MIR30E,
RNU6-933P, FKBP11, TPD52, ENSG00000279901, ZNF407, SNORD88A, KCNK7, AC105137.2, ENSG00000280266, IRAG2, LOC100128548, HMGN2, CD24, C1orf159, AC106900.1, LRRK1, ENSG00000278894, MYPOP, ISY1-RAB43, ARL5A, SLC2A1-DT, ENSG00000254131, OLA1, AL353803.4, MTRES1,
DND1, ADCK5, SMAD7, HTATIP2, DOT1L-AS1, SPATA17, SNORD73A, RN7SL480P, ENSG00000260188, ENSG00000247324, ZNF787, ANKRD23, ENSG00000279858, PDXDC1, AC012615.1, AL136304.1, WDR45, NSUN4, SLC5A6, ENSG00000270702, ENSG00000279009, MALT1, FAM234A, MICB, AL021578.1,
SEC11A, LOC124900423, FGF14, GAK, GDF5, E2F6, MBD1, PDCD2, HIPK3, ENSG00000275372, DEF8, DR1, MIR31HG, USF2, ENSG00000227513, PSMD11, ADNP2, IFT27, ENSG00000259161, AC018761.2, ZNF71, ZKSCAN1, TELO2, TMEM243, STAG3,
RNY3P14, TM9SF4, ENSG00000267436, PSORS1C1, WDR24, AC011500.3, ENSG00000226419, THAP8, GSTO1, CALHM2, IMPDH2, AC019254.1, DMRT2, ENSG00000273270, CFL1, PSMC2, BCL2, AC015726.1, ENSG00000260233, TBX1, FGF20, MIR4665, HARS2, FAM53A, EFNA1,
RN7SL657P, ZDHHC21, AC007390.2, NELFE, SIRPB1, PDLIM1P4, RYR1, MIR1538, ENSG00000263884, OSBPL5, SNORD32A, IL1RAPL2, AC063976.1, MSANTD4, PPP1R21, MAML1, LSM11, TM4SF1-AS1, MAGOH-DT, PEX11B, AC006538.1, MT-TW, MIR6762, YWHAZ, PTPN22,
ARRB2, SNORD88B, SNHG7, PRDM11, SBNO1-AS1, ANKRD13C-DT, ADGRA2, STX10, RRP12, MT-TL2, HOXB-AS1, CPSF4, MED13, CNTRL, CCT8, ENSG00000251186, AL133346.1, DDAH2, XPO6, LOC124902280, SLFN5, C19orf12, ENSG00000270761, DANCR, ENSG00000176289,
PHF2, PSD3, PIP5KL1, ENSG00000234478, RALBP1, AP003550.1, GAB2, AC100791.2, FBXL4, THAP11, LOC101929657, TARS1, PTCH2, ENSG00000187536, FARSA-AS1, PCGF3, ANKRD31, SPECC1P2, RPL37, SSR3, AL353801.3, ENSG00000272104, Z92544.2, ENSG00000196951, LINC01221,
NUSAP1, STON1, FAM43A, FADS3, ENSG00000233877, IFT172, ENSG00000280163, CLTCL1, ENSG00000269321, TLE3, UCKL1-AS1, MICU2, TNKS, C1QTNF3-AMACR, KBTBD6, DDX60L, POLR3C, IL16, ENSG00000259826, LGR4-AS1, ULK4, CFAP119, RNA5SP425, AC012510.1, SH3TC1,
DSE, FBXO10, ENSG00000276556, RPL18A, CTNND1, FAM217B, ENSG00000258777, TBL1XR1, ADCY7, ENSG00000265298, SREK1IP1, GEMIN6, SOX15, RFC4, ENSG00000275634, FUS, ZNF207, AC010319.3, WDR5B-DT, SLAMF8, WEE2-AS1, RARS1, ENSG00000279140, AP000892.3, RBM12B-DT,
AC087393.2, BICDL1, PPP1CA, AC110769.1, HEATR5A, CSRNP2, RALGPS2, SRP54, SLC5A1, SAFB, CFAP36, BAHD1, SAP30BP, RN7SL812P, SUPT3H, AFDN, SYNJ2BP-COX16, ETV4, RTRAF, WWC2-AS1, SLC49A3, OARD1, RPS9, UQCRH, ENSG00000263862,
FCSK, SRP72, PARP10, LINC00869, PIKFYVE, GOLT1B, FTL, GYG2P2, ENSG00000213028, PFKP, SMG9, ENSG00000261326, USP35, CCDC62, TRGV2, ENSG00000278020, ARFRP1, FLOT2, ENSG00000281941, ENSG00000203497, ENSG00000267002, ENSG00000237938, PDP1, LINC01132, AMZ2,
WDR49, ENSG00000111850, MOGS, RPL18AP1, ENSG00000257119, CEACAM3, PXT1, HNF4G, PGK1, AC134349.1, SRRM1, EDIL3-DT, PYGB, NUTF2, ANAPC7, EGFL8, MIR4257, RNY4P37, ZNF76, B3GALNT1, AL121845.4, RPS18, ENSG00000272146, KIAA1958, PLEKHH1,
PRDM15, UBE2G2, PUSL1, AP002812.2, SUB1, CANX, FKBP2, ZNF623, EXD3, SPDYA, PLCB2, ENSG00000235151, ENSG00000253603, RN7SL187P, DNAH6, POPDC1, DCUN1D4, LOC100128362, ENSG00000236478, AGPS-DT, IFI30, C19orf81, CDCA4, LOC115308161, USP3-AS1,
MYCBPAP, PTOV1-AS1, ENSG00000156273, NDUFA11, ENSG00000228201, FBXO43, CFAP69, RALB, EIF4A1, SLC35E2B, KBTBD11-OT1, LAMB1, MRPL17, CUTA, LINC01525, DHDDS, TAF15, ENSG00000249494, TMEM134, RN7SL472P, ENSG00000198211, PACS2, TSSK4, FAM131B, PLEK2,
DLST, MINCR, MCM3AP, LOC100129456, PIGL, ENSG00000274420, SLC15A4, ZNF248, AC092535.4, ZNF235, MIR5191, FHOD1, TOMM22, CEPT1, RPP38-DT, CCDC169-SOHLH2, ENSG00000271543, DTWD1, VHL, CR848007.1, ENSG00000180071, DIPK1B, U2SURP, KCTD5, KRTAP10-1,
TMPO, TMEM123, ZNF888, TNFRSF10C, C8orf44, IRX5, RDH10, LINC01686, ENSG00000275945, SSU72, DNAJC25-GNG10, AL592494.2, RNF31, RBBP4P2, GRM4, SYNE1, NASP, GCFC2, ACTN4P1, MIR6801, LSM5, ELP1, ENSG00000236017, ZNF281, BLCAP,
HECA, BHLHA15, FAABTP, RC3H2, VTN, ENSG00000232104, RPP25, GDF1, ENSG00000269054, CAMKK2, HHIP, RNF38, PTTG1IP, HMMR, LOC100131496, AC104961.1, LINC01585, COPS8-DT, AC112907.3, RPL32P7, CAB39L, LZTR1, KRT15, ACBD5, MRPL12,
ENSG00000242602, RNU1-91P, GON4L, ACTG1P25, SLC37A2, UTP18, DDX19B, ENSG00000228624, EEIG2, AC010761.5, LIMD1, RHOBTB3, PLEKHB1, TG, ENSG00000235988, MIPEP, MIR4747, WDR53, FZD6, GNMT, AFF3, SUSD2, SIRPB2, PSMB10, USP9X,
ENSG00000224080, ENSG00000268015, ENSG00000267265, FIS1, AC253536.6, RNU6-91P, ENSG00000250778, LINC01353, ENSG00000273249, ENSG00000250519, AL355816.2, ENSG00000258230, SMARCC2, NANOS1, ADGRE3, ERCC6L2-AS1, RC3H1, IKBIP, FERMT1, RPS10, LINC01133, ARPP21, CCDC162P, TMEM25, SMARCAL1,
ZNF470-DT, MT-TI, SYNM, MRPL14, RUSC2, RPLP1, ENSG00000236156, ITGAE, MRPL20-AS1, ENSG00000279605, KDM2B, CHMP3, NPHP1, THOC5, C21orf58, LINC00562, ANKRD11-AS2, MAFG-AS1, CCDC121, BRWD1, TFIP11, SELENOW, MAFF, KMT2C, PTPRA,
TEKTIP1, IGKV2D-40, RBIS, SGK3, AC120053.1, AHI1, RNPEPL1, OBSL1, RNF149, NCAPD3, ZBED8, ENSG00000272192, ENSG00000218073, CEP131, ENSG00000235579, PER1, CCDC17, AC084346.1, ZC3H14, SNRPA1-DT, TMEM240, RNU6-94P, DRC2, ASL, AMIGO3,
THOP1, AC245052.1, ENSG00000245694, NECTIN2, PFN4, COL4A4, CA5B, NME1, SNORD89, MIR3190, UNC5CL, ENSG00000258210, LOC100419654, AC011481.1, ENSG00000248275, ENSG00000231531, TMEM101, ENSG00000276873, ENSG00000257129, RNU7-66P, TMEM115, UNC5B-AS1, GUCA1B, MIR638, AC011005.4,
PTPN23, ENSG00000197912, SAXO6, ENSG00000280211, BRIP1, RBM18, RRP1, SYCP2, ANKHD1-EIF4EBP3, SNAPC5, KDM3A, AGPAT5, WDR64, ZNF768, ATP5MF-PTCD1, SMIM32, TMEM11, MAP7D2, ATP6V1C2, LETM1, PDE4D, ATP13A1, SUPT6H, ENSG00000260865, LINS1,
RNU6-254P, ENSG00000262791, ENSG00000258679, DHDH, ENSG00000164053, SOX9-AS1, DICER1-AS1, ARHGAP33, THBS2, AC009163.7, MLEC, SORT1, LHPP, ENSG00000228293, PIN1, ENSG00000249996, RHPN1-AS1, AC025766.1, MVP, GDPD1, PLEKHH3, ZNF570, ANPEP, SUGP2, CSE1L,
MAGI2, CIT, NOL4L, PPIE, ENSG00000226756, PPP1R13L, DUSP11, PNKP, STX5, WEE1, DNLZ, LANCL1, ZNF142, CIDECP1, GRK2, ADHFE1, HIRA, CYSTM1, TMEM50B, ENSG00000228265, H2AC14, DGKI, POMK, INSYN2B, MXRA8,
AC020978.5, VTI1B, MED24, IGHV3-16, ENSG00000280239, ENSG00000177261, MIR17HG, AL008726.1, POLG2, TAT-AS1, ENSG00000279945, PPP1R14B, TMEM92, TOR4A, HNRNPR, ZNF75A, MIX23, AC005332.1, ZNF16, FAM131A, TEX41, AL031705.1, SNX21, DRC10, ENSG00000213509,
ENSG00000261369, ENSG00000258457, FOXK2, PCYT2, PSMD6, LINC02608, PDZD9, RNU6-245P, SRP14-DT, GDNF, ENSG00000253362, LNCTAM34A, ENSG00000235347, TEX9, PAQR6, ENSG00000273129, KPNA1, MIR6759, ENSG00000254860, SPNS2, TMEM209, SLC12A7, RARS2, DRC1, PRR5-ARHGAP8,
DLK2, GYG1, CASC3, VPS52, ENSG00000272195, AL031775.2, EVL, ENSG00000238045, TOB2, MED11, RASAL2, TRAFD1, COL9A3, SNORA20, PEX19, AOPEP, DHH, RPL32P27, CFAP70, HOXB6, TMEM9B, TNRC18, RAD23A, ZNF761, RNU6-416P,
ANKRD49P2, NEK8, ENSG00000259687, ARMC8, LOC646665, SLC48A1, CPLX2, TAL1, ENSG00000272869, AC131159.1, PAPOLA, RNA5SP18, EPHX2, IRF5, CRADD, GET3, VIM-AS1, PLEKHM2, JTB-DT, PCYOX1L, MRPL36, ENSG00000245970, FPGT-TNNI3K, ICA1L, SNHG32,
AL137127.1, USP20, POR, ZNF566-AS1, MIR27A, C8orf76, ENSG00000266086, DNAJB2, AC093512.1, MRPL49, HCFC1R1, ALDH2, CCDC157, GPD2, CHTF8, BCL11A, KANSL3, RBFOX3, AC079313.2, MIR548AA1, ROM1, MIR6832, ENSG00000255949, ARRDC3-AS1, LOC102724700,
UNKL-AS1, UBE2J1, ERI2, TDRD12, NIPSNAP2, ENSG00000183929, NCOR1, ENSG00000243352, SSBP2, PNISR, AP001266.2, TPBG, MRPL41, GUSBP5, GYS1, POLM, ECT2L, C9orf78, CDR2, PRRT3, PROC, AC113194.1, GTF2B, CELSR1, HPS4,
WWC1, PRKACA, NRDE2, MIR4505, ATXN7L3-AS1, ZFP1, HSPE1-MOB4, AL117332.1, SNORD14B, ENSG00000232909, MTMR7, AL139286.2, DIAPH3, AP002893.1, VIM2P, ARFIP1, LINC02583, RBM25, ENSG00000234961, LTB4R, ENSG00000217783, BBS2, CHMP1B, AL592301.1, CBY1,
SLC51A, RPAP2, GJC2, ENSG00000263934, SLC39A7, SNORD102, AC004771.4, SNORA48, SNORA80E, AC009509.4, WDR62, CHTF18, TBC1D13, LYPLA2, ATP5MC2, ZNF589, OS9, CCDC144NL, MAFK, ENSG00000277119, LINC02955, LARP4, ZNF398, SEPTIN7P13, AQP9,
ENSG00000233170, CSPG5, DNAJC27-AS1, ST13P20, C20orf144, DLGAP1, HSPA5, EXTL2, RHPN1, DNAJC4, ENSG00000228839, CKLF, DHRS3, PYGL, SNORD118, AL450344.1, TMEM63A, AC073263.2, LOC124900398, DIS3, ISG20L2, GNL3, HPS1, ENSG00000261420, TMED10,
PRKCH, AC005944.1, MOK, PMAIP1, VWA5B1, CRLS1, PCMTD1, ZNF211, ETS2, STXBP5, RPL15P4, ENSG00000256448, COPG1, ANP32E, TMC6, CAPN3, ENSG00000244649, LOC124900193, RASGRP2, AC011498.2, EZH2, AC010336.6, HJURP, MAP2, USP7,
TPM3, ENSG00000249345, MYL6, CAMTA2, ARFGEF1, ENSG00000248015, TRAV4, TLCD4-RWDD3, CEP295, USP25, NXT2, TBPL2, FAM13B, NT5C, SLC25A45, POPDC3, LIN28B-AS1, AC007292.2, RAB26, HPRT1, NOP56, ATG9B, ABHD17A, NXT1, ENSG00000217653,
CA9, LOC107986178, CEND1, ENSG00000256030, AC005606.2, CDH24, SPESP1, ZNF93, ZBTB11, DERL3, ENSG00000261635, ENSG00000255864, SLC25A1, ENSG00000267740, GSK3A, KLHDC2, ESAM, MTRR, ENSG00000236540, YJEFN3, BRF1, SRRM2, CDC37L1, AL139193.1, COX6A1,
ENSG00000229046, ZNF274, PLPPR2, LUC7L, SARS1, MMP17, FBXO4, CEP152, MFSD1, PFN1, SNORA14B, AC110285.4, SUPT5H, LOC105370947, AC004528.2, EBAG9, SAP25, RIOK2, UBBP4, LOC101929536, COX6B1, SDC1, SLC1A6, ARPC1BP1, RAB29,
SIN3A, TMEM62, LRRC37A5P, RNA5SP379, MRPS17, VPS13A, AP000426.1, LDLRAP1, RER1, GPC1-AS1, ANKHD1, ENSG00000239941, FH, CYB5D1, ZNF799, SLCO4A1, AL162497.1, PLEKHA1, ENSG00000230929, TMEM87A, ERI3, ERICH6-AS1, RHPN2, PHF21B, VCPKMT,
AP001062.2, WDR54, AC145207.6, AGER, TOM1, HERPUD2, SLC25A17, AC018761.1, ZBED11, SLC22A16, LRRN2, SCARNA5, INO80B-WBP1, ZNF45, DUS2, RNA5S13, NDUFA2, PMEL, HHAT, SMARCC1, DRG2, LPCAT3, CABIN1, FPGT, EHMT1,
DBF4B, AP002433.1, LINC00554, ENSG00000218189, SCP2, ENSG00000232080, AGA, CDK5R1, MSMP, RN7SKP97, ENSG00000241535, CTSH, LPP, FLRT1, KLK14, EXOSC10, RSPH1-DT, FAM193B, ZBTB43, HECW1, MIR941-4, AL031775.1, AL157871.6, SDHAP2, OR2B11,
ITGA2B, PIP4P1, RPRD1A, ENSG00000237580, CCDC170, TMA16, IGHVIII-25-1, AC087752.4, ENSG00000279933, MIA3, TUBGCP5, EMB, ENSG00000182109, ENSG00000229173, SLFN12, H2AZ2-DT, AP000763.4, EYA1, DPYSL3, ENSG00000279827, NOP16, AC139530.1, H2BC5, VPS4A, SCIN,
FIGNL1, TOR3A, CHRAC1, AC091564.5, PSMB8, ENSG00000257052, AC023137.1, CCDC183, AC011676.1, MLH3, RNU6-10P, CTSW, RN7SL15P, SOX13, SOX9, HNRNPUL1, ENSG00000269038, GIT2, PDIA5, TP53, DHRS13, NECTIN1-AS1, POLH, RBKS, ENSG00000224097,
HSPA2, ITGAD, ENSG00000273658, KCNH2, RACK1, NOL8, PLEKHG2, DGKD, REEP2, INTS9, CIAO3, TLCD4, LASP1, G6PD, AC074032.1, PCBP2, TTC23, ENSG00000271002, BCL3, MPC1L, AC018690.1, ZNF106, MIR16-2, UBA52, TEDC2-AS1,
NSD3, POU2F2, CCDC184, C2CD5, IQCN, ENSG00000255933, MAP3K3, ENSG00000242992, GPRC5D-AS1, DOHH, PRSS23, GIPC2, PPM1B, AP1G1, DMXL2, ENSG00000280148, HTR5BP, ITFG2, KHSRP, MRPL19, C19orf25, LINC01072, SPIRE1, GATAD2B, CLIC1,
IQANK1, PKN1, AC034102.6, SERTAD3, RN7SL2, ENSG00000233937, TALDO1, CMYA5, SNORD83A, DBP, RAD54L, GSK3B, RSL1D1, RNU6-850P, PTK2, FBXO9, ELMO3, KHDC1, LIN7B, MIR6855, LNCATV, SCARB1, CALHM6, ZNF692-DT, TRMT11,
SLC22A23, ZNF133, ENSG00000236355, ZNF292, ENSG00000259784, MACF1, LOC124904890, CREB3L2, DRC7, SNTN, AKNAD1, ENSG00000276784, MTHFS, CLPTM1L, ZNF701, ENSG00000271428, METTL2A, RPL35A, AL356441.1, ANKRD42-DT, BTG3, IMPDH1, CA11, TIPARP, MIR6891,
PRKCG, ENSG00000283580, GADL1, CDC20, ENG, TOP1, CIDECP2, RPS15AP11, DGAT2-DT, XRCC3, SNORD43, ENSG00000236325, WBP1, TRMT2A, CD226, TTC39C-AS1, SIPA1, AC010761.3, BPHL, PRAP1, ALKBH7, MAP3K20-AS1, ENSG00000277357, YWHAH, MIR4642,
DDIT4-AS1, TPRG1, MRPL58, AARD, LOC105375903, PGBD2, SNORD14E, SEPTIN2, ZFP91, AL117350.1, RN7SL146P, AC005546.1, CFB, ZEB2-AS1, PCYT1A, ZBTB2, AKR1B1, STAG1, KCNH3, RSAD1, SURF2, ITGA9-AS1, ENSG00000262831, NDUFB6, VPS37A,
PPP5D1P, USE1, SRD5A3-AS1, FARSA, COQ10A, CSNK1G1, LINC02603, ENSG00000269352, AL583856.2, ENSG00000246596, GOSR1, CTBP2, PJA2, AC093227.1, AP3S1, TRIM74, GCLC, SNORD100, CRACDL, TPM1, AC084082.1, H4C8, ENSG00000248925, ACADVL, IRF8,
AC009061.1, SNF8, DYRK3-AS1, AC022167.2, ELF3, AURKA, ENSG00000252211, RNVU1-19, PGLS, ENSG00000253549, HGFAC, PPIA, QPRT, URGCP, FLVCR1, CES1, AL590714.1, JSRP1, ACOT11, NDUFAF1, MPHOSPH9, ZNF79, ENSG00000225234, BICD1-AS1, ENSG00000260018,
CRLF1, SCRIB, IRS1, POLE4, AC108058.1, SNORD115-39, AP2A1, RNA5S8, POMP, ENSG00000229023, TBL1X, NODAL, APOM, HYAL2, OAS2, RPL9P28, TMEM150A, FNBP1, PCDH1, AL359258.2, VASH2, DGKA, AL807752.3, FMN1, ZNF77,
EPHA1, RN7SL403P, KIF23-AS1, SIRAL1, TRRAP, SLC9D1, FMC1-LUC7L2, NBR2, ENSG00000270605, BTBD1, P2RX5, DNAJB5-DT, LOC107984010, ORAI2, FNDC3B, TPM2, CXorf38, RABGGTB, MIR4659A, TNFRSF10A-DT, HAGHL, MRTFB, RND3, RBM5, CYB561D2,
ACCS, ZNF571-AS1, INO80E, GRN, CCDC150, AK1, SF3B3, MNAT1, CISD3, MGAT1, PODXL, COA1, NAE1, UBR5, ETV6, AC112236.2, MED28-DT, CFLAR, AC005379.1, AL121906.1, ENSG00000283549, SNRPD2, ENSG00000267554, MYL6B-AS1, ARHGEF12,
AC144521.1, NFKBIB, ZNF682, GPC1, SLC38A3, LIMD2, AL133406.3, ENSG00000261882, ENSG00000249085, AC005046.1, ZNF8, LINC00208, NR1H2, RNF224, ZNF598, TTPAL, LRRC1, CSNK1D, ABITRAM, ENSG00000218175, AC022201.2, HYPK, TPP2, CHAF1B, FURIN,
PDIA4, ENSG00000275084, MYO19, AC011933.2, FEM1A, AC145285.3, AC108134.2, LMNB1-DT, HSD17B1, FLII, BAG6, PRSS53, ENSG00000264971, SMAD4, FAM90A24, FN3K, ENSG00000235617, PIK3R1, PRSS57, ENSG00000275294, MRPL11, COL9A1, DUTP6, AC006042.1, USP34-DT,
FAM47E-STBD1, NNMT, ZNF510, SDF2, MRPL28, AL109954.1, SNORA4, SUZ12, SLC35G2, MID1, PIK3R3, AC008543.5, POLR2E, ADGRE5, TMSB4X, ZNF839, CFAP410, AL157414.1, AL136172.1, PUS10, CCDC163, SIAE, HS3ST5, FAM227B, REXO2,
PPP4R1, ENSG00000262099, RERE, USP6, C1orf52, RN7SL692P, RNU6-346P, BLVRBP1, ENSG00000213735, KNOP1, LOC100420254, ENSG00000226658, BCAM, RANBP17, LYL1, ZSCAN29, GNRHR2, SDHAF2, RPS2, AC116913.1, RNA5SP257, AL731566.2, LOC124901990, DDX39A, EEF1D,
ENSG00000268575, UBE3B, SFPQ, ENSG00000271099, PGM3, ENSG00000255292, MIR6077, RSPH14, AC026691.1, GATC, RIF1, AC092811.1, UBE2T, ENSG00000255232, MROH7, CLK1, ENSG00000213434, RCCD1, NVL, HOMER1, TFG, CHRNG, ZFP90, PRMT2IP, NAA60,
EPG5, ENSG00000253086, MCFD2-AS1, NOTUM, LOC101928525, VAMP8, AC106820.3, PTDSS1, AC012313.7, ZNF830, SNRPD1, COPZ1, ENSG00000214330, TNS2-AS1, ZBTB41, SCAMP4, AC010319.5, GSDMA, SGTB, SEPTIN9, ANKRD18B, ENSG00000262660, DELE1, VDAC3, PSMA7,
ENSG00000259013, LOC107984399, ENSG00000269961, MOAP1, YIPF2, TRMO, AC016738.1, PBX2, ENSG00000277830, PTGES3, BX539320.1, PLEKHH2, SPOCK2, TRIM3, GBA1, RUFY2, PARN, ASS1, MIR601, PIGP, BRD2, CGRRF1, CYFIP1, TTC41P, AL118522.1,
NR4A1, ENSG00000264545, FAM86HP, NR1D2, ZDHHC1, SPRY4, LOC124902827, C15orf61, SETD9, STIMATE, ENSG00000235369, ENSG00000251348, NPM3, REV3L, ENSG00000265008, ABCF1, GPR161, ITGA3, PTCD3, CHKA, AC073283.1, ZNF276, SLC3A2, UXS1, RNA5SP115,
APOLD1, NPIPB14P, RNU6-268P, EFTUD2, PTPRCAP, POLR1A, PTPN7, ERAP2, ENSG00000261080, GABPB2, CARHSP1, ENSG00000204685, GNAI2, NAA80, RNU7-181P, RN7SL653P, ARHGAP45, AC124016.2, FOXRED2, CRAMP1, RNFT1-DT, AC067817.2, RN7SL521P, ZNF252P-AS1, CNST,
NAXE, SDHAF4, DAGLB, ENSG00000256407, ZNF57, EIF2D, ENSG00000213172, ENSG00000260342, ENSG00000265099, AC026202.2, TIRAP, ENSG00000225282, AC100778.2, CYP24A1, KCNAB3, ENSG00000250711, PPP1R15B, ENSG00000281112, POP5, MT-ND3, GEMIN7, ENSG00000237637, AL162253.1, CSNK1G2, PLEKHG4,
AC090023.2, FBXO41, DEFA11P, ZNF254, RNU6-892P, ERO1B, CADM4, RNU6-375P, RPL22, VSIG2, NDUFS5, AC006111.2, LOC100128906, RNU6-536P, C16orf95-DT, LOC107985532, CHRNB2, NUP54, AC246680.1, ENSG00000259191, APMAP, GOLM1, FLT3LG, DCAF11, NR2F1-AS1,
VWCE, REPIN1-AS1, AL844908.1, LEFTY1, DPY19L4, PGAP6, NIPSNAP3B, ENSG00000228350, ELAVL1, FHL2, ADIG, TMEM123-DT, ENSG00000279977, AC008655.1, ENSG00000279119, COMMD10, RIGI, SMAP1, GGT1, BUD13-DT, FBXL22, RNY4P25, TIA1, TFB2M, USP21,
MSH5-SAPCD1, CC2D1A, LOC100289479, YWHAB, ENSG00000279576, RAD23B, ACSL3, STK11IP, MIPOL1, ENSG00000278952, SAXO1, APEX1, DCAF12, BRMS1, KIF3C, AC021678.2, AC008738.1, CRNKL1, CA3, MEAK7, TLE5, SRD5A3, SNX19, MSC, AP2M1,
NEK6, ZBTB11-AS1, PTPMT1, KRIT1, UBE2D4, ENSG00000237017, DDX3Y, ZNF354A, EIF4B, ENSG00000225345, ASB16, POU5F2, RAG1, PCIF1, RAPGEF6, JKAMP, LOC729732, NXF1, ENSG00000261178, ENSG00000265799, PRKG1-AS1, THAP7, TTLL12, COPB2-DT, ENSG00000259288,
TREM1, LINC01273, HMGA1, ZNF587B, ZNF300, ENSG00000254483, BSG, WASHC4, EHHADH, UBE4B, ENSG00000253429, RANBP10, AC018766.1, ACP4, RNU6-998P, AL592211.1, AP000892.1, MIR6893, PPP1CC, GPAA1, GBA1LP, RNU6-1092P, SEH1L, NDUFB9, AC012358.3,
SNORD87, PRMT5, ALYREF, HNRNPF, LCP1, ARRDC1-AS1, AMT, NEIL1, NMT1, ENSG00000181222, OSTF1, AC005785.1, FAM240C, PRX, STON1-GTF2A1L, C19orf48P, LLGL2, ENSG00000111671, CCDC57, MIR3678, RNU6ATAC, ZNF141, LBX2, EFNA4-EFNA3, C9orf40,
LINC02980, ZNF571, AIMP2, FGFR1OP2, SLC6A3, SH3BP5L, CLDND2, CDCP1, NFIL3, TMEM275, AKAP19, H2AZ2, SBF2-AS1, ENSG00000233018, ZNF175, SNORA66, GALNT2, PRRG2, WDR73, AL161729.2, ENSG00000218300, MIIP, GDAP2, ENSG00000230306, MCM10,
RBM3, CSE1L-DT, MIR3659HG, AP001437.1, MT-TV, TP53INP1, RNF212, CYCS, C4orf36, MIR8078, SCAMP1-AS1, AC012184.1, JAM3, AC110769.2, ZNF729, TUT4, PINX1, MPRIP, GPM6B, ZKSCAN7, CCPG1, MIR4726, LOC101927702, MIR31, ENSG00000241353,
CDC26, TBC1D8, TTC39C, AL022328.3, ABCD3, UNC50, RAB12, EIF4E3, MIR573, ENSG00000232059, RRAD, NDUFB10, AC027644.3, ENSG00000270926, ENSG00000274827, ENSG00000277108, TIMM8A, LAMP1, SACK1E, STING1, POLR2M, MIR548O, LATS1, GRIN1, RNU6-921P,
RAB40B, DGAT2, AC026368.1, WDR3, FCHSD2, ENSG00000263585, PNPT1, RSPH3, ENSG00000235411, TM9SF1, ENSG00000115239, TIMMDC1, GPT, HYOU1, ENSG00000259821, LINC02210, HS6ST1, RNU7-113P, STX8, RBM10, ENSG00000280554, ZBTB12, ZFAS1, MCM9, ENSG00000215838,
ATG4C, ATP5MC3, RTF2, HOXA10-AS, POLR2J3-UPK3BL2, EGFL7, DMAP1, ATP8B1-AS1, RPL17-C18orf32, SNORD19B, GLCCI1, DDX56, ENSG00000225446, ENSG00000230457, AC104532.2, NXPE3, FAM86FP, CCT6B, USF1, NECAB2, TPT1, ENSG00000259242, SNORA13, ZNF875, S100A2,
COLGALT1, ENSG00000253799, ZNF574, ATP6V0D1-DT, TTYH1, CAMK2G, DNAJC2, CXCR6, RAD21-AS1, ENSG00000270975, RNF157-AS1, AC013403.2, SLC2A1, PHACTR3, TANGO2, NDE1, VWA7, GGA3, MIR4434, ENSG00000167807, SCARNA7, LAMTOR1, POU2F1, AL162258.2, C10orf88,
ENSG00000273112, RNU6-2, LINC01772, GNB1, AC010327.5, PRKCI, CABLES2, ENSG00000264663, VPS11, AKNA, KBTBD7, SBNO2, ADGRL3, BCAP29, TSTD2, MCFD2, ENSG00000251298, NFKB1, ARIH1, HOXA10-HOXA9, FAF1, PAXIP1, HMGXB4, IMPA2, CCDC142,
ERBB2, TARS2, MIOXP1, FHAD1, FSCN2, PNN, SRCAP, SCRT1, REPIN1, ENSG00000218018, STAM-DT, SKIC8, LRRC8C, ADAM15, SLC5A10, RARA, RPH3A, B3GALNT2, ATP6V0C, EXT2, KHNYN, RMND1, AVPR2, NAP1L5, RN7SL652P,
TMEM106A, ENSG00000272205, TRIM13, SGMS1, USP38, ZNF654, SF3A1, SH3BP5, WDR47, ENSG00000248564, ENSG00000277966, WDR1, PPL, SCNN1A, NACC1, AL354694.1, CEP290, AC005540.1, MT-TA, TPGS2, REPS1, HNRNPA3P11, ENSG00000280152, MORC2, MIR1226,
GIGYF2, GLRA1, ZNF778, ENSG00000212978, HNRNPA3, WDR25, WDR83OS, SF3A3, MIR1207, NPB, FAM220A, NCR2, TEN1-CDK3, GRPEL2, TXNDC11, C1QBP, ISG15, MROH1, RRAGC, MAPK6, TIAM2, PIGO, UTY, ZNF267, LOC105377203,
DCTN3, ENSG00000236591, MYCL, AC009716.1, CD37, AC005104.1, ERC1, ENSG00000260441, GPX7, MAN1B1, LYRM2, KIF3B, LRP8, ENSG00000229213, HTT, ENSG00000283208, CCNE2, MED25, MRPL15, SQOR, IGF2R, UCK2, ENSG00000227440, ENSG00000235035, TRAK2,
ASCC2, EFCAB12, AC104184.1, DGKE, C18orf32, TYMS, VMA12, GNA12, LDHC, M6PR, OGT, ITGA10, TBC1D14, SOCS4, DNAJA4, AC089999.2, MIR6728, PDAP1, FAM161B, CSF2RA, IGHEP2, CLEC2D, NCOR2, SLC25A10, AC005523.1,
TGFB3, OSBPL10, CD101-AS1, ENSG00000216331, ENSG00000275307, ENSG00000254388, ADCY10P1, NLE1, AP002807.1, RAD1, TMEM145, KDM5A, ERFL, GABARAPL2, HSPA9, AP001160.3, AL110504.1, RAB15, KCTD9, PLCH1, EEF1A1P25, FBXO42, MIR4638, ENSG00000249319, COX7A2,
AL049840.5, RABGEF1P1, CDT1, NRXN2, TPM3P9, DPM2, AC005082.1, SMIM15, LOC124900332, ARL14EP, SWT1, ALG12, PIF1, INTS10, MCM2, SNHG1, ENSG00000279692, LINC01485, PIK3CD-AS2, RPL5P4, AC022182.1, ENSG00000280987, ILRUN-AS1, ENSG00000272617, MMP21,
LRRC49, ENSG00000238132, SLC38A4-AS1, CCDC13, CMTM2, SNHG15, MIR302D, ANKRD39, ENSG00000230289, ENSG00000272145, ITFG2-AS1, SEBOX, H2BC21, SELPLG, SNTB2, EVI5L, ACYP1, LMOD2, ENSG00000253840, FAM53B, TACC3, LOC100996437, MYL7, BIN1, PUS3,
CTDNEP1, PTGES3L, ALDH1A1, RPUSD1, NUMA1-AS1, CAST, RNF115, CLDN5, RABAC1, CYP17A1-AS1, MKNK2, LINC00106, EEF1AKMT2, UNC13D, APC2, LOC124900296, ZNF549, ENSG00000238061, MIR93, PTPN9, BTAF1, CCDC154, SLC4A8, LOC124903956, ALOX12B,
AC087761.1, SMC4, RNA5SP393, MCTS1, ENSG00000267737, ENSG00000261332, SNAP25-AS1, CYCSP52, ENSG00000270427, SDE2, PPP1R35, SPTBN5, RPL14, ZNF428, RNU6-1223P, CSRP1, SNORD96A, RNU4-50P, H2BC8, RAET1L, PPAN-P2RY11, AL135905.1, ENSG00000279900, HNRNPUL2-BSCL2, AC130324.3,
AC009126.1, CEACAM1, HINFP, IDS, ZC3HAV1L, ENSG00000217488, COQ3, IRF3, AKIRIN2, C12orf43, ENSG00000267174, ENSG00000231793, EZH1, TSPAN1, ENSG00000267689, CD81, TRIM37, FTO, MIR6515, RPGRIP1L, SATB2-AS1, KIF23, ENSG00000257252, MAGIX, AC011461.1,
ENSG00000233797, DLEU1-AS1, JPX, AP000692.1, SNORA56, HDAC10, ENSG00000229758, RABL6, TOP2A, AP001363.1, CIDEB, KRT8P12, RNY3P15, RAP2C, ENSG00000234705, TLCD3A, GNB4, GSTZ1, AL691515.2, ENSG00000279257, ITPR1, SLC44A3, LINC03021, TMEM242, ARMC10,
ANKRD46, ENSG00000231926, ENSG00000171570, SNORD42A, GRIN2C, VANGL1, AL031432.3, POU2F3, HNRNPH1P1, AC016957.2, DYNC2I1, LOC102723566, ENSG00000258964, AL391834.2, ERLIN2, ENSG00000243766, ENSG00000235522, TLR2, RBPMS, AL117348.1, MRPL57P8, CHD1, EIF2A, AL031428.1, NF1,
RN7SL336P, SLC25A51, MLXIP, FZD7, EPHX3, RBM15-AS1, CREB1, ENSG00000270149, RAB25, OASL2P, B9D1, ACADS, BCAS2, HP1BP3, USP36, HECTD4, ZNF668, AC114730.1, LINC00941, MGME1, MIR320A, AC130650.2, SARAF, RNA5SP283, ENSG00000224647,
EXOSC3, AXDND1, KLHL27, LAT, NUDC, MIR203A, CCT4, KRT18, AL139099.4, H3C7, SEMA4C, CNOT7, ATF1, CDC25A, ZFAND6, RWDD3, ENSG00000229582, AC092069.1, NECAB3, MCOLN3, PGS1, ZBTB45, ENSG00000278999, EXOG, ENSG00000239203,
SAR1B, ZNF490, EIF3H, LOC124909376, CUL5, ATP11A, RN7SKP175, OTUD6B, CYB5D2, LINC01963, EN1, ENSG00000280158, ARHGAP25, ENSG00000269032, PGAM1P11, AL591895.1, OSBPL10-AS1, FAM151B-DT, SNORD11, IL6R-AS1, BUD31, MT-CO1, RN7SL646P, SLC39A5, AC137590.2,
CARD11, CCT6P3, PDCD5, ENSG00000229325, ZNF592, ENSG00000267059, CUL9, SERPINF1, MLXIPL, PGGT1B, RN7SKP239, RPS6KA5, TMEM187, UPP1, ANKRD13C, FBN2, ZFX, INTU, MIR1915HG, SUGCT, SNORA50C, ENSG00000279086, POLRMT, SPAG5, SLC60A1,
AC007907.1, AC034102.4, CCDC30, ENSG00000218283, SNORD82, BRICD5, AC026741.1, TNNC2, ENSG00000279198, CFAP61, HPCAL4, RBL1, LOC105373974, OGG1, FLCN, ACAP3, ENSG00000271267, TNFRSF4, THPO, PAF1, LOC728488, ENSG00000233483, PCNX2, CACYBPP3, ENSG00000229539,
PACSIN3, PPA2, SPTB, ILRUN, AC022087.1, SLC25A6, MICALL1, TRIOBP, GLYR1, MORC2-AS1, DNM1L, PTBP2, DHX38, ZNF691, MLLT3, TXNIP, CIMAP1A, NPAT, AL031289.1, LMNB1, RUVBL2, TBXT, ENSG00000230068, HERC2P2, ENSG00000264193,
ENSG00000239544, RFC2, ENSG00000272081, SANBR, MCEE, BTG3-AS1, RNPEP, LOC124902108, PBRM1, RPL27, GPATCH8, PDCD10, ENSG00000250600, SEC23B, ZNF324, PRDX1, MIR4728, POLR2C, FGF9, SF3A2, DMTF1-AS1, FANCL, AC115618.2, RNF141, HNRNPL,
ENSG00000226028, DSCR9, ENSG00000276991, PKP4, PRR29-AS1, ENSG00000259228, PTH2R, PPP1R35-AS1, MRPS18B, AC005789.1, ARPC1B, ASAH1, ENSG00000259316, ENSG00000235214, HCRTR1, SOX12, SNORA1, S100A10, TMED2, NBPF25P, AC009812.1, LGR6, CEP72, ENSG00000278708, DICER1,
RUFY1, TRAPPC4, AC245884.10, ZNF814, ZNF225-AS1, ADAM11, AL031670.1, AC018638.7, PPCDC, UBAC2, AL590133.1, DROSHA, MAML3, PXDNL, LRRC4B, ENSG00000279073, CYTH4, ENSG00000232480, ENSG00000125695, ENSG00000241788, ENSG00000230185, GDF15, ILF2, AC073610.2, MIR194-2HG,
SMBD1P, UBE2D3, ID3, HHATL, ENKD1, AL117379.1, VPS26B, LINC01097, CKB, ZNF41, ENSG00000237848, LAMTOR5-AS1, RNASE11, HGS, C1QTNF6, DDX19A-DT, BCL2L1, AC009309.1, SMNDC1, PTRH2, NAA25, RANBP3-DT, ENSG00000231417, CFD, SACK1H,
AC012363.1, RN7SL274P, BLVRA, CHADL, TMEM168, KPNB1-DT, RPS6, MIR933, DYNC2I2, ENSG00000240634, LPCAT1, PSMD3, SIGLECL1, MIR6126, INTS6-AS1, CYP46A1, SMIM33, SLC2A4RG, ZBED5-AS1, AC005921.2, SERPINE3, MTRF1, AC080038.2, NID2, CYP17A1,
H2AC20, LINC01703, TWF2-DT, LINC00467, AC107027.3, HSBP1L1, ENSG00000229186, FCRLB, AC135050.6, RPA2, TXNRD2, ACOT13, MARCHF3, GOLPH3L, RNA5SP378, C1RL, FAT1, RANGAP1, RASSF2, TCHP, TMBIM6, TRIP10, RNU5E-4P, TMEM11-DT, INTS2

Factor: PEX2 (peroxisomal biogenesis factor 2)
